Abnormal Circulating Amino Acid Level MP:0005311
Mus musculus, Enrichr library MGI Mammalian Phenotype Level 4 2024

Set type: genes associated with a phenotype
Resource: http://www.informatics.jax.org/

Genes (44):
- Arg1 (arginase, liver)
- Cav1 (caveolin 1, caveolae protein)
- Atg5 (autophagy related 5)
- Mmut (methylmalonyl-Coenzyme A mutase)
- Otc (ornithine transcarbamylase)
- Bcat2 (branched chain aminotransferase 2, mitochondrial)
- Pck1 (phosphoenolpyruvate carboxykinase 1, cytosolic)
- Atg7 (autophagy related 7)
- Ndufs4 (NADH:ubiquinone oxidoreductase core subunit S4)
- Slc7a11 (solute carrier family 7 (cationic amino acid transporter, y+ system), member 11)
- Ass1 (argininosuccinate synthetase 1)
- Fah (fumarylacetoacetate hydrolase)
- Rraga (Ras-related GTP binding A)
- Ldlr (low density lipoprotein receptor)
- Acad8 (acyl-Coenzyme A dehydrogenase family, member 8)
- Gcgr (glucagon receptor)
- Ercc2 (excision repair cross-complementing rodent repair deficiency, complementation group 2)
- Asl (argininosuccinate lyase)
- Pdk4 (pyruvate dehydrogenase kinase, isoenzyme 4)
- Nags (N-acetylglutamate synthase)
- Slc43a2 (solute carrier family 43, member 2)
- Slc7a9 (solute carrier family 7 (cationic amino acid transporter, y+ system), member 9)
- Pts (6-pyruvoyl-tetrahydropterin synthase)
- Atp8a2 (ATPase, aminophospholipid transporter-like, class I, type 8A, member 2)
- Bckdk (branched chain ketoacid dehydrogenase kinase)
- Bckdhb (branched chain ketoacid dehydrogenase E1, beta polypeptide)
- Eif2ak4 (eukaryotic translation initiation factor 2 alpha kinase 4)
- Cbs (cystathionine beta-synthase)
- Oat (ornithine aminotransferase)
- Tdo2 (tryptophan 2,3-dioxygenase)
- Ndufa1 (NADH:ubiquinone oxidoreductase subunit A1)
- Lamp2 (lysosomal-associated membrane protein 2)
- Klf15 (Kruppel-like transcription factor 15)
- Ppm1k (protein phosphatase 1K (PP2C domain containing))
- Ddah1 (dimethylarginine dimethylaminohydrolase 1)
- Slc38a3 (solute carrier family 38, member 3)
- Slc16a10 (solute carrier family 16 (monocarboxylic acid transporters), member 10)
- Hnf1a (HNF1 homeobox A)
- Atg3 (autophagy related 3)
- Dbt (dihydrolipoamide branched chain transacylase E2)
- Cth (cystathionine gamma lyase)
- Rgn (regucalcin)
- Slc38a4 (solute carrier family 38, member 4)
- Pah (phenylalanine hydroxylase)
